Organism: Homo sapiens
Source: Orphanet rare diseases and associated genes

Associated genes (1):
- CNNM2 (cyclin and CBS domain divalent metal cation transport mediator 2): disease-causing germline mutation(s), PMID:33600043

Disease: Primary hypomagnesemia-generalized seizures-intellectual disability-obesity syndrome
A rare renal tubular disease characterized by hypomagnesemia due to renal magnesium wasting, recurrent generalized seizures, mild to moderate intellectual disability, speech delay and obesity due to CNNM2 mutations. Most patients also manifest motor skill defects and hyperkinesia. Majority of the affected individuals do not exhibit brain anomalies.
Identifier: ORPHA:620363
Parent terms: is a Syndromic obesity; is a Disorder of magnesium transport; is a Neurometabolic disease; is a Rare syndromic intellectual disability without multiple congenital anomalies/dysmorphic syndrome; is a Genetic renal tubular disease; is a Rare renal tubular disease
